Organism: Homo sapiens
Source: Enrichr library Jensen COMPARTMENTS
Set type: proteins located in a subcellular compartment
Resource: http://compartments.jensenlab.org/

Genes (46):
H4C11, SMARCA2, SMARCA5, ADH1B, TCEA1, FOXG1, SMARCA4, TCEA2, KAT2B, DNASE1, ATR, SMARCA1, H4C5, GTF2B, RNF20, H4C2, ADH4, TCEA3, H4C15, SUPT16H, H4C9, KAT2A, H4C13, H4C8, H4C14,
BPTF, H4C1, SUPT20H, RGCC, DR1, H4C4, SIRT2, SETD1A, BTAF1, H4C12, TBP, H4C3, CHD1, H4C6, PCLAF, SUPT4H1, KAT5, H4C16, SETD2, BAZ1A, SUPT5H

Gene set: Isw1 complex
